# NONMMUG005409

Organism: Mus musculus
Source: miEAA, NPInter precursor

microRNAs (3):
mmu-mir-374b, mmu-mir-145a, mmu-mir-122
